# nose movement variant

Organism: Caenorhabditis elegans
Source: WormBase phenotype annotations

The extreme anterior of the animal exhibits variations in its movement compared to control.

Genes whose perturbation gives this phenotype (210):
- 21ur-13027: (allele) WBPaper00043908
- 21ur-14233: (allele) WBPaper00043908
- acc-4: (allele) WBPaper00043908
- acd-5: (allele) WBPaper00043908
- acr-18: (allele) WBPaper00043908
- acr-19: (allele) WBPaper00043908
- acr-23: (allele) WBPaper00043908
- acr-9: (allele) WBPaper00043908
- apb-1: (allele) WBPaper00043908
- asic-1: (allele) WBPaper00043908
- asic-2: (allele) WBPaper00043908
- C01G10.20: (allele) WBPaper00043908
- C02D4.9: (allele) WBPaper00043908
- C15C8.6 (Serpentine Receptor, class Z): (allele) WBPaper00043908
- C15C8.8: (allele) WBPaper00043908
- C25D7.19: (allele) WBPaper00043908
- C27H5.10: (allele) WBPaper00043908
- C27H5.9: (allele) WBPaper00043908
- C29E6.8: (allele) WBPaper00043908
- C38D9.2: (allele) WBPaper00043908
- cat-2 (Biopterin-dependent aromatic amino acid hydroxylase family profile domain-containing protein;Tyrosine 3-monooxygenase): (allele) WBPaper00043908
- daf-3: (allele) WBPaper00043908
- daf-7: (allele) WBPaper00043908
- dat-1: (allele) WBPaper00043908
- del-1: (allele) WBPaper00043908
- del-4: (allele) WBPaper00043908
- del-7: (allele) WBPaper00043908
- del-9 (DEgenerin Like): (allele) WBPaper00043908
- delm-1: (allele) WBPaper00043908
- delm-2: (allele) WBPaper00043908
- dnc-1: (allele) WBPaper00043908
- dop-1: (allele) WBPaper00043908
- dop-3 (Dopamine receptor 3): (allele) WBPaper00043908
- dop-4: (allele) WBPaper00043908
- dpy-20: (allele) WBPaper00043908
- eat-16: (allele) WBPaper00043908
- egas-3: (allele) WBPaper00043908
- egg-5 (Inactive protein-tyrosine phosphatase egg-5): (allele) WBPaper00043908
- egl-1: (allele) WBPaper00043908
- egl-10: (allele) WBPaper00043908
- egl-11: (allele) WBPaper00043908
- egl-12: (allele) WBPaper00043908
- egl-13: (allele) WBPaper00043908
- egl-14: (allele) WBPaper00043908
- egl-15: (allele) WBPaper00043908
- egl-18: (allele) WBPaper00043908
- egl-19: (allele) WBPaper00043908
- egl-20: (allele) WBPaper00043908
- egl-21: (allele) WBPaper00043908
- egl-24: (allele) WBPaper00043908
- egl-27: (allele) WBPaper00043908
- egl-30: (allele) WBPaper00043908
- egl-31: (allele) WBPaper00043908
- egl-37: (allele) WBPaper00043908
- egl-4: (allele) WBPaper00043908
- egl-40: (allele) WBPaper00043908
- egl-42: (allele) WBPaper00043908
- egl-46: (allele) WBPaper00043908
- egl-47: (allele) WBPaper00043908
- egl-49: (allele) WBPaper00043908
- egl-5: (allele) WBPaper00043908
- egl-6: (allele) WBPaper00043908
- egl-7: (allele) WBPaper00043908
- ets-10: (allele) WBPaper00043908
- F53F10.9: (allele) WBPaper00043908
- F54E4.4: (allele) WBPaper00043908
- F55A8.7: (allele) WBPaper00043908
- flp-10: (allele) WBPaper00043908
- flp-11: (allele) WBPaper00043908
- flp-13: (allele) WBPaper00043908
- flp-16 (GQTFVRF-amide): (allele) WBPaper00043908
- flp-18: (allele) WBPaper00043908
- flp-19: (allele) WBPaper00043908
- flp-20: (allele) WBPaper00043908
- flp-21: (allele) WBPaper00043908
- flp-28: (allele) WBPaper00043908
- flp-3: (allele) WBPaper00043908
- flp-33: (allele) WBPaper00043908
- flp-7: (allele) WBPaper00043908
- flr-1 (amiloride-sensitive sodium channel family protein): (allele) WBPaper00043908
- gar-2: (allele) WBPaper00043908
- gld-1: (allele) WBPaper00043908
- goa-1: (allele) WBPaper00043908
- gon-2: (allele) WBPaper00043908
- gpa-10: (allele) WBPaper00043908
- gpa-11: (allele) WBPaper00043908
- gpa-13: (allele) WBPaper00043908
- gpa-14: (allele) WBPaper00043908
- gpa-15: (allele) WBPaper00043908
- gpa-16: (allele) WBPaper00043908
- gpa-17: (allele) WBPaper00043908
- gpa-2: (allele) WBPaper00043908
- gpa-3: (allele) WBPaper00043908
- gpa-6: (allele) WBPaper00043908
- gpa-7: (allele) WBPaper00043908
- gpa-8: (allele) WBPaper00043908
- gpa-9: (allele) WBPaper00043908
- gpb-2: (allele) WBPaper00043908
- gpc-1: (allele) WBPaper00043908
- hcf-1: (allele) WBPaper00043908
- ins-15: (allele) WBPaper00043908
- ins-2: (allele) WBPaper00043908
- ins-22: (allele) WBPaper00043908
- ins-25: (allele) WBPaper00043908
- ins-27: (allele) WBPaper00043908
- ins-28: (allele) WBPaper00043908
- ins-3: (allele) WBPaper00043908
- ins-30: (allele) WBPaper00043908
- ins-31 (INSulin related): (allele) WBPaper00043908
- ins-35: (allele) WBPaper00043908
- ins-4: (allele) WBPaper00043908
- jnk-1: (allele) WBPaper00043908
- lev-1: (allele) WBPaper00043908
- lev-8: (allele) WBPaper00043908
- lon-2: (allele) WBPaper00043908
- M01A10.7: (allele) WBPaper00043908
- mec-10 (Degenerin mec-10): (allele) WBPaper00043908
- mir-124 (ncRNA): (allele) WBPaper00043908
- mod-1: (allele) WBPaper00043908
- mod-5: (allele) WBPaper00043908
- nca-2 (Ion transport domain-containing protein): (allele) WBPaper00043908
- nhr-95: (allele) WBPaper00043908
- nlp-1: (allele) WBPaper00043908
- nlp-12: (allele) WBPaper00043908
- nlp-14: (allele) WBPaper00043908
- nlp-15: (allele) WBPaper00043908
- nlp-17: (allele) WBPaper00043908
- nlp-2: (allele) WBPaper00043908
- nlp-20: (allele) WBPaper00043908
- nlp-3: (allele) WBPaper00043908
- nlp-8: (allele) WBPaper00043908
- npr-1: (allele) WBPaper00043908
- npr-10: (allele) WBPaper00043908
- npr-20: (allele) WBPaper00043908
- npr-3: (allele) WBPaper00043908
- npr-9: (allele) WBPaper00043908
- ocrl-1: (allele) WBPaper00043908
- pdl-1: (allele) WBPaper00043908
- rab-3: (allele) WBPaper00043908
- ric-19: (allele) WBPaper00043908
- scc-2: (allele) WBPaper00043908
- sem-4: (allele) WBPaper00043908
- ser-2: (allele) WBPaper00043908
- ser-5: (allele) WBPaper00043908
- ser-6: (allele) WBPaper00043908
- sma-2: (allele) WBPaper00043908
- sma-3: (allele) WBPaper00043908
- snf-10: (allele) WBPaper00043908
- snf-11: (allele) WBPaper00043908
- snf-5 (Sodium-dependent transporter snf-5): (allele) WBPaper00043908
- snf-7 (Transporter): (allele) WBPaper00043908
- srp-8: (allele) WBPaper00043908
- sup-9: (allele) WBPaper00043908
- syg-1: (allele) WBPaper00043908
- syg-2: (allele) WBPaper00043908
- T01B6.1: (allele) WBPaper00043908
- T10A3.2 (ncRNA): (allele) WBPaper00043908
- T10A3.5: (allele) WBPaper00043908
- T14B1.1: (allele) WBPaper00043908
- T19A6.1: (allele) WBPaper00043908
- tdc-1: (allele) WBPaper00043908
- tom-1: (allele) WBPaper00043908
- trp-1: (allele) WBPaper00043908
- trp-2: (allele) WBPaper00043908
- trpa-1: (allele) WBPaper00043908
- tyra-3: (allele) WBPaper00043908
- unc-1: (allele) WBPaper00043908
- unc-10: (allele) WBPaper00043908
- unc-101 (AP-1 complex subunit mu-1-I;MHD domain-containing protein): (allele) WBPaper00043908
- unc-103 (Cyclic nucleotide-binding domain-containing protein;Potassium voltage-gated channel unc-103): (allele) WBPaper00043908
- unc-104: (allele) WBPaper00043908
- unc-105: (allele) WBPaper00043908
- unc-108: (allele) WBPaper00043908
- unc-115: (allele) WBPaper00043908
- unc-116 (Kinesin heavy chain): (allele) WBPaper00043908
- unc-118: (allele) WBPaper00043908
- unc-122: (allele) WBPaper00043908
- unc-127: (allele) WBPaper00043908
- unc-14 (RUN domain-containing protein): (allele) WBPaper00043908
- unc-16: (allele) WBPaper00043908
- unc-2: (allele) WBPaper00043908
- unc-26: (allele) WBPaper00043908
- unc-3: (allele) WBPaper00043908
- unc-30: (allele) WBPaper00043908
- unc-32: (allele) WBPaper00043908
- unc-34: (allele) WBPaper00043908
- unc-37: (allele) WBPaper00043908
- unc-38: (allele) WBPaper00043908
- unc-4: (allele) WBPaper00043908
- unc-40 (Netrin receptor unc-40): (allele) WBPaper00043908
- unc-42: (allele) WBPaper00043908
- unc-44 (AO66 ankyrin;Ankyrin-2;Trans-sialidase;UNC-44;ZU5 domain-containing protein): (allele) WBPaper00043908
- unc-55: (allele) WBPaper00043908
- unc-60: (allele) WBPaper00043908
- unc-63 (Acetylcholine receptor subunit alpha-type unc-63): (allele) WBPaper00043908
- unc-68: (allele) WBPaper00043908
- unc-69: (allele) WBPaper00043908
- unc-7 (Innexin;Innexin unc-7): (allele) WBPaper00043908
- unc-75: (allele) WBPaper00043908
- unc-76: (allele) WBPaper00043908
- unc-77: (allele) WBPaper00043908
- unc-80: (allele) WBPaper00043908
- unc-86: (allele) WBPaper00043908
- unc-89: (allele) WBPaper00043908
- unc-9: (allele) WBPaper00043908
- unc-98: (allele) WBPaper00043908
- vab-7 (Homeobox protein vab-7): (allele) WBPaper00043908
- W07E11.1: (allele) WBPaper00043908
- Y39B6A.87: (allele) WBPaper00043908
- ZK1010.t1: (allele) WBPaper00043908

Further genes annotated to more specific terms (97):
- cat-4 (GTP cyclohydrolase 1)
- npr-5 (G-protein coupled receptors family 1 profile domain-containing protein)
- gly-2 (Alpha-1,6-mannosylglycoprotein 6-beta-N-acetylglucosaminyltransferase)
- ser-1 (G-protein coupled receptors family 1 profile domain-containing protein)
- flp-1 (SQPNFLRF-amide)
- 21ur-2262 (ncRNA)
- 21ur-14100 (ncRNA)
- T19C4.5 (GLOBIN domain-containing protein)
- osm-9 (Ion transport domain-containing protein)
- tbh-1 (Tyramine beta-hydroxylase)
- 21ur-4646 (ncRNA)
- 21ur-5158 (ncRNA)
- egl-50
- tyra-2 (Tyramine receptor tyra-2)
- egas-2 (EGF-like domain-containing protein)
- egl-32
- trp-4 (Ion transport domain-containing protein)
- ocr-4 (Ion transport domain-containing protein)
- acr-21 (AcetylCholine Receptor)
- octr-1 (G-protein coupled receptors family 1 profile domain-containing protein)
- snf-9 (Sodium-dependent nutrient amino acid transporter 1)
- acr-3 (Acetylcholine receptor subunit beta-type acr-3)
- ins-16 (INSulin related)
- daf-5 (Ski protein homolog)
- zyg-9 (Zygote defective protein 9)
- dop-2 (Dopamine receptor 2)
- npr-12 (G-protein coupled receptors family 1 profile domain-containing protein)
- T19C4.19 (ncRNA)
- ser-4 (G-protein coupled receptors family 1 profile domain-containing protein)
- npr-2 (G-protein coupled receptors family 1 profile domain-containing protein)
- gpa-1 (Guanine nucleotide-binding protein alpha-1 subunit)
- trpa-2 (Ion_trans domain-containing protein)
- asp-9 (Peptidase A1 domain-containing protein)
- acr-11 (AcetylCholine Receptor)
- flp-9 (KPSFVRF-amide 2)
- ZK1290.18 (ncRNA)
- nlp-18 (Neuropeptide-Like Protein)
- egl-8 (1-phosphatidylinositol 4,5-bisphosphate phosphodiesterase;1-phosphatidylinositol 4,5-bisphosphate phosphodiesterase beta egl-8;Phosphoinositide phospholipase C)
- bas-1 (Aromatic-L-amino-acid decarboxylase)
- tph-1 (Biopterin-dependent aromatic amino acid hydroxylase family profile domain-containing protein)
- egl-2 (Potassium voltage-gated channel protein eag)
- snf-1 (Sodium: Neurotransmitter symporter Family)
- gpa-12 (Guanine nucleotide-binding protein alpha-12 subunit)
- flp-17 (FMRF-Like Peptide)
- 21ur-4260 (ncRNA)
- trpl-2 (Ion_trans domain-containing protein)
- egl-28
- npr-7 (G-protein coupled receptors family 1 profile domain-containing protein)
- acr-6 (AcetylCholine Receptor)
- egl-33
- ins-18 (INSulin related)
- acd-2 (DEgenerin Like)
- flp-12 (FMRF-Like Peptide)
- unc-29 (Acetylcholine receptor subunit beta-type unc-29)
- acr-10 (AcetylCholine Receptor)
- T19C4.t1 (tRNA-Leu)
- 21ur-7268 (ncRNA)
- lov-1 (Location of vulva defective 1)
- T19C4.12 (ncRNA)
- unc-79 (Uncoordinated protein 79)
- ser-7 (G-protein coupled receptors family 1 profile domain-containing protein)
- ocr-3 (Ion transport domain-containing protein)
- basl-1 (Aromatic-L-amino-acid decarboxylase)
- acr-7 (Acetylcholine receptor subunit alpha-type acr-7)
- lin-39 (Homeobox protein lin-39)
- npr-11 (Putative neuropeptide Y receptor 11)
- lig-4 (DNA ligase IV)
- npr-4 (G-protein coupled receptors family 1 profile domain-containing protein)
- egl-23 (Potassium channel domain-containing protein)
- egl-44 (TEA domain-containing protein;Transcription enhancer factor-like protein egl-44)
- snf-8 (pseudo)
- odr-3 (Guanine nucleotide-binding protein alpha-17 subunit)
- egl-36 (Potassium voltage-gated channel protein egl-36)
- gpa-5 (Guanine nucleotide-binding protein alpha-5 subunit)
- unc-8 (Degenerin unc-8)
- pkc-1 (Protein kinase C;Protein kinase C-like 1B)
- egl-17 (uncharacterized protein)
- 21ur-8078 (ncRNA)
- snf-4 (pseudo)
- unc-18 (Acetylcholine regulator unc-18)
- sng-1 (Synaptogyrin homolog 1)
- acr-14 (AcetylCholine Receptor)
- snf-2 (Transporter)
- npr-13 (G-protein coupled receptors family 1 profile domain-containing protein;G_PROTEIN_RECEP_F1_2 domain-containing protein)
- K11G12.9 (ncRNA)
- trpl-5 (Ion_trans domain-containing protein)
- flp-25 (FMRF-Like Peptide)
- egl-9 (Hypoxia-inducible factor prolyl hydroxylase)
- unc-31 (Calcium-dependent secretion activator)
- T19C4.17 (ncRNA)
- snf-6 (Sodium-dependent acetylcholine transporter)
- acr-15 (Acetylcholine receptor subunit alpha-type acr-15)
- gpa-4 (Guanine nucleotide-binding protein alpha-4 subunit)
- flp-6 (QQDSEVEREMM)
- pmk-1 (Mitogen-activated protein kinase pmk-1)
- acr-2 (Acetylcholine receptor subunit beta-type acr-2)
- 21ur-11728 (ncRNA)

Identifier: WBPhenotype:0002301
Parent terms: is a foraging behavior variant; is a localized movement variant
Child terms with annotated genes: nose movement decreased (26); nose movement increased (74)
